NONHSAG041300
Homo sapiens, miEAA, NPInter precursor

microRNAs (4):
hsa-mir-137 hsa-mir-181c hsa-mir-181d hsa-mir-30c-1
